positive regulation of neurological system process (GO:0031646)
Caenorhabditis elegans, WormEnrichr library GO Biological Process 2018

Set type: genes annotated to a Gene Ontology biological process

Genes (10):
- mec-15 (F-box/WD repeat-containing protein mec-15)
- mec-5 (uncharacterized protein)
- mec-2 (Band 7 domain-containing protein;Mechanosensory protein 2)
- mec-9 (Kunitz/Bovine pancreatic trypsin inhibitor domain protein)
- mec-6 (Mechanosensory abnormality protein 6)
- mec-12 (Detyrosinated tubulin alpha-3 chain)
- mec-4 (Degenerin mec-4)
- mec-14 (NADP-dependent oxidoreductase domain-containing protein)
- mec-7 (Tubulin beta-1 chain)
- mec-10 (Degenerin mec-10)
